Set: PMC9214048-mmc3.csv--DOWN H9-TSC P0 Vs D4 AND TSC 98
Species: Homo sapiens
Database: Enrichr library Rummagene signatures
Study: PMC9214048
Set type: gene sets mined from supplementary tables of open-access papers
Resource: https://rummagene.com/

Labelled down (97):
- CCT3 (chaperonin containing TCP1 subunit 3)
- RAB11FIP4 (RAB11 family interacting protein 4)
- LDHB (lactate dehydrogenase B)
- MYOF (myoferlin)
- TCP1 (t-complex 1)
- SERPINE1 (serpin family E member 1)
- ACTN1 (actinin alpha 1)
- VDAC1 (voltage dependent anion channel 1)
- HSP90AA1 (heat shock protein 90 alpha family class A member 1)
- XRCC6 (X-ray repair cross complementing 6)
- SCD (stearoyl-CoA desaturase)
- RPS24 (ribosomal protein S24)
- HSPB1 (heat shock protein family B (small) member 1)
- HSPA8 (heat shock protein family A (Hsp70) member 8)
- IQGAP1 (IQ motif containing GTPase activating protein 1)
- CA12 (carbonic anhydrase 12)
- ATP13A3 (ATPase 13A3)
- ACTN4 (actinin alpha 4)
- SEMA7A (semaphorin 7A (JohnMiltonHagen blood group))
- EZR (ezrin)
- CTNND1 (catenin delta 1)
- PTMA (prothymosin alpha)
- ALDOA (aldolase, fructose-bisphosphate A)
- TACC1 (transforming acidic coiled-coil containing protein 1)
- RAD23B (RAD23 nucleotide excision repair protein B)
- ENO1 (enolase 1)
- DDX21 (DExD-box helicase 21)
- NABP1 (nucleic acid binding protein 1)
- PKM (pyruvate kinase M1/2)
- RPS4X (ribosomal protein S4 X-linked)
- STIP1 (stress induced phosphoprotein 1)
- ATP7B (ATPase copper transporting beta)
- HSD3B2 (hydroxy-delta-5-steroid dehydrogenase, 3 beta- and steroid delta-isomerase 2)
- RPS8 (ribosomal protein S8)
- RPL24 (ribosomal protein L24)
- GOLGA4 (golgin A4)
- MBNL3 (muscleblind like splicing regulator 3)
- PGK1 (phosphoglycerate kinase 1)
- CALR (calreticulin)
- CSRP1 (cysteine and glycine rich protein 1)
- DNMT3B (DNA methyltransferase 3 beta)
- NUCLEOLIN (nucleolin multifunctional protein)
- FTL (ferritin light chain)
- LDHA (lactate dehydrogenase A)
- DDX3X (DEAD-box helicase 3 X-linked)
- PSMD2 (proteasome 26S subunit ubiquitin receptor, non-ATPase 2)
- H1-5 (H1.5 linker histone, cluster member)
- FKBP4 (FKBP prolyl isomerase 4)
- KRT8 (keratin 8)
- ACOX1 (acyl-CoA oxidase 1)
- CCT5 (chaperonin containing TCP1 subunit 5)
- SLC7A8 (solute carrier family 7 member 8)
- UBB (ubiquitin B)
- HSPA4 (heat shock protein family A (Hsp70) member 4)
- PEBP1 (phosphatidylethanolamine binding protein 1)
- TIMP3 (TIMP metallopeptidase inhibitor 3)
- UGP2 (UDP-glucose pyrophosphorylase 2)
- ATP2B4 (ATPase plasma membrane Ca2+ transporting 4)
- RAB31 (RAB31, member RAS oncogene family)
- SLC16A1 (solute carrier family 16 member 1)
- RALBP1 (ralA binding protein 1)
- SKP2 (S-phase kinase associated protein 2)
- SLC6A6 (solute carrier family 6 member 6)
- FURIN (furin, paired basic amino acid cleaving enzyme)
- GLDC (glycine decarboxylase)
- HSP90AA4P (heat shock protein 90 alpha family class A member 4, pseudogene)
- DDB1 (damage specific DNA binding protein 1)
- CCNE1 (cyclin E1)
- RAB11FIP1 (RAB11 family interacting protein 1)
- GATA2 (GATA binding protein 2)
- AMD1 (adenosylmethionine decarboxylase 1)
- ANXA2P2 (annexin A2 pseudogene 2)
- ANXA2 (annexin A2)
- PTPRF (protein tyrosine phosphatase receptor type F)
- CCT7 (chaperonin containing TCP1 subunit 7)
- TPM4 (tropomyosin 4)
- NCOA3 (nuclear receptor coactivator 3)
- YWHAH (tyrosine 3-monooxygenase/tryptophan 5-monooxygenase activation protein eta)
- NCOA4 (nuclear receptor coactivator 4)
- HSD3B1 (hydroxy-delta-5-steroid dehydrogenase, 3 beta- and steroid delta-isomerase 1)
- CSE1L (chromosome segregation 1 like)
- SLC5A6 (solute carrier family 5 member 6)
- SQSTM1 (sequestosome 1)
- PRDX1 (peroxiredoxin 1)
- KRT18 (keratin 18)
- CLDN4 (claudin 4)
- PLEKHA6 (pleckstrin homology domain containing A6)
- DAG1 (dystroglycan 1)
- GJA5 (gap junction protein alpha 5)
- TUBB4B (tubulin beta 4B class IVb)
- FOXO4 (forkhead box O4)
- SLC3A2 (solute carrier family 3 member 2)
- HSPA9 (heat shock protein family A (Hsp70) member 9)
- ABCG2 (ATP binding cassette subfamily G member 2 (JR blood group))
- LRPAP1 (LDL receptor related protein associated protein 1)
- FZD5 (frizzled class receptor 5)
- SDC4 (syndecan 4)
